Organism: Homo sapiens
Source: miEAA, miRTarBase mature

microRNAs (45):
hsa-miR-1-3p, hsa-miR-1245b-3p, hsa-miR-128-3p, hsa-miR-150-3p, hsa-miR-16-5p, hsa-miR-183-3p, hsa-miR-21-5p, hsa-miR-216a-3p, hsa-miR-22-3p, hsa-miR-26a-5p, hsa-miR-26b-5p, hsa-miR-27a-3p, hsa-miR-27b-3p, hsa-miR-28-3p, hsa-miR-29b-2-5p, hsa-miR-30a-5p, hsa-miR-30b-5p, hsa-miR-30c-5p, hsa-miR-30d-5p, hsa-miR-30e-5p, hsa-miR-31-5p, hsa-miR-3171, hsa-miR-340-3p, hsa-miR-3613-3p, hsa-miR-3670,
hsa-miR-3681-3p, hsa-miR-380-5p, hsa-miR-3976, hsa-miR-421, hsa-miR-4282, hsa-miR-4452, hsa-miR-4495, hsa-miR-4684-5p, hsa-miR-4802-3p, hsa-miR-4999-3p, hsa-miR-501-5p, hsa-miR-513a-5p, hsa-miR-548c-3p, hsa-miR-563, hsa-miR-5683, hsa-miR-587, hsa-miR-6771-3p, hsa-miR-6827-3p, hsa-miR-92b-3p, hsa-miR-942-3p

microRNA set: SFXN1
